# transcription-dependent tethering of RNA polymerase II gene DNA at nuclear periphery

Organism: Schizosaccharomyces pombe
Source: Gene Ontology annotations
Aspect: biological process
Evidence codes: IBA biological aspect of ancestor

The chromosome organization process in which the DNA sequence containing a gene transcribed by RNA polymerase II is maintained in a specific location at the nuclear periphery. In S. cerevisiae, this process involves cis-acting DNA sequences such as the TATA box and upstream activating sequence (UAS) elements, trans-acting transcriptional activators, and also the 3'-UTR of the transcript.

Genes annotated directly: involved in, IBA (4):
nup131, nup132, nup155, rae1

Further genes annotated to more specific terms (4):
pci2, nup107, nup120, nup189

Identifier: GO:0000972
Parent terms: is a chromosome organization
Child terms with annotated genes: post-transcriptional tethering of RNA polymerase II gene DNA at nuclear periphery (4)
